miR-219a-2-3p
Homo sapiens, TargetScan Human 7.2

Method: predicted from conserved seed matches in 3' UTRs; 8mer sites are usually the strongest, then 7mer-m8 and 7mer-A1

Predicted targets whose best site is 7mer-a1 (27):
ABCA1, ANKRD13C, AQR, ASCC1, CA5B, CBX7, CTDSPL2, DCX, DNAJC10, FOXN2, GDF6, HIF1A, HMX3, IQGAP2, LRRC40, MFN1, MXI1, NPEPPS, PIAS4, RC3H1, SATB1, SCRT2, SETBP1, SGIP1, SOX21,
TASOR, TMOD2

Predicted targets whose best site is 7mer-m8 (61):
ABAT, ANKFY1, ARHGEF10, ARID1B, ARL3, ATAD2, BBIP1, BCL2, BMI1, C1QTNF7, COMMD3-BMI1, CT62, DCANP1, DGAT1, DGKI, EIF2B2, ERBB3, ERMN, ESF1, FLRT3, GAN, GLYR1, IGF1, IMPG2, ITGA10,
KCNK12, MIER3, NAALADL2, NOVA2, NUFIP2, ONECUT2, ONECUT3, PDE8B, PHACTR2, PLEKHA3, PMEPA1, PSD2, PTEN, PURB, RBM20, RBM48, RNF2, RYK, SCYL3, SDC2, SETD9, SLC66A3, SNAP25, SOCS7, SSR1,
SULF1, TIAL1, TIFAB, TLR4, TMED2, TMEM182, XKR7, ZBTB12, ZBTB20, ZFYVE1, ZNF706

Predicted targets whose best site is 8mer (112):
- AEBP2 (AE binding protein 2)
- AGO1 (argonaute RISC component 1)
- AMN (amnion associated transmembrane protein)
- ANKIB1 (ankyrin repeat and IBR domain containing 1)
- ANKRD52 (ankyrin repeat domain 52)
- ARRDC3 (arrestin domain containing 3)
- ARSG (arylsulfatase G)
- ATP6V1C2 (ATPase H+ transporting V1 subunit C2)
- ATP8A1 (ATPase phospholipid transporting 8A1)
- ATXN3 (ataxin 3)
- BCL11B (BCL11 transcription factor B)
- BNIP2 (BCL2 interacting protein 2)
- BRWD1 (bromodomain and WD repeat domain containing 1)
- BTF3 (basic transcription factor 3)
- C17orf75 (chromosome 17 open reading frame 75)
- C7 (complement C7)
- C8orf88 (chromosome 8 open reading frame 88)
- CDC5L (cell division cycle 5 like)
- CDH1 (cadherin 1)
- CENPP (centromere protein P)
- CERS6 (ceramide synthase 6)
- CHSY3 (chondroitin sulfate synthase 3)
- CIMAP2 (ciliary microtubule associated protein 2)
- CISD2 (CDGSH iron sulfur domain 2)
- CLINT1 (clathrin interactor 1)
- CNOT2 (CCR4-NOT transcription complex subunit 2)
- CPN1 (carboxypeptidase N subunit 1)
- CPOX (coproporphyrinogen oxidase)
- CXADR (CXADR cell adhesion molecule)
- DCP2 (decapping mRNA 2)
- DCUN1D1 (defective in cullin neddylation 1 domain containing 1)
- DOK6 (docking protein 6)
- DST (dystonin)
- ENC1 (ectodermal-neural cortex 1)
- ENSG00000273217
- ERBB4 (erb-b2 receptor tyrosine kinase 4)
- FRMD4B (FERM domain containing 4B)
- FSTL4 (follistatin like 4)
- FUBP3 (far upstream element binding protein 3)
- GAB1 (GRB2 associated binding protein 1)
- GABRP (gamma-aminobutyric acid type A receptor subunit pi)
- GDE1 (glycerophosphodiester phosphodiesterase 1)
- GNAQ (G protein subunit alpha q)
- GPR173 (G protein-coupled receptor 173)
- HACE1 (HECT domain and ankyrin repeat containing E3 ubiquitin protein ligase 1)
- HMOX2 (heme oxygenase 2)
- HNRNPK (heterogeneous nuclear ribonucleoprotein K)
- HPSE (heparanase)
- IMPG1 (interphotoreceptor matrix proteoglycan 1)
- ING1 (inhibitor of growth family member 1)
- KCNMB3 (potassium calcium-activated channel subfamily M regulatory beta subunit 3)
- KHDRBS2 (KH RNA binding domain containing, signal transduction associated 2)
- KIF23 (kinesin family member 23)
- KLHL11 (kelch like family member 11)
- LDB2 (LIM domain binding 2)
- LETMD1 (LETM1 domain containing 1)
- LIMD2 (LIM domain containing 2)
- LMO7DN (LMO7 downstream neighbor)
- MAPK8 (mitogen-activated protein kinase 8)
- MEF2C (myocyte enhancer factor 2C)
- MELK (maternal embryonic leucine zipper kinase)
- MIA3 (MIA SH3 domain ER export factor 3)
- MICAL2 (microtubule associated monooxygenase, calponin and LIM domain containing 2)
- MINK1 (misshapen like kinase 1)
- MYO5A (myosin VA)
- NOX1 (NADPH oxidase 1)
- NUDCD1 (NudC domain containing 1)
- OTUD4 (OTU deubiquitinase 4)
- PAFAH1B1 (platelet activating factor acetylhydrolase 1b regulatory subunit 1)
- PGM2L1 (phosphoglucomutase 2 like 1)
- PPP1R2 (protein phosphatase 1 regulatory inhibitor subunit 2)
- PSAPL1 (prosaposin like 1)
- RAPGEF6 (Rap guanine nucleotide exchange factor 6)
- RPGRIP1L (RPGRIP1 like)
- RPN2 (ribophorin II)
- RSBN1 (round spermatid basic protein 1)
- RSBN1L (round spermatid basic protein 1 like)
- SEPHS1 (selenophosphate synthetase 1)
- SERAC1 (serine active site containing 1)
- SERINC1 (serine incorporator 1)
- SERP1 (stress associated endoplasmic reticulum protein 1)
- SESN3 (sestrin 3)
- SH2B3 (SH2B adaptor protein 3)
- SH3BP5 (SH3 domain binding protein 5)
- SHOC2 (SHOC2 leucine rich repeat scaffold protein)
- SINHCAF (SIN3-HDAC complex associated factor)
- SOX10 (SRY-box transcription factor 10)
- SOX4 (SRY-box transcription factor 4)
- SOX6 (SRY-box transcription factor 6)
- SP8 (Sp8 transcription factor)
- SPATS2 (spermatogenesis associated serine rich 2)
- SUV39H2 (SUV39H2 histone lysine methyltransferase)
- SYT1 (synaptotagmin 1)
- TBK1 (TANK binding kinase 1)
- TCIRG1 (T cell immune regulator 1, ATPase H+ transporting V0 subunit a3)
- TIGIT (T cell immunoreceptor with Ig and ITIM domains)
- TNRC6C (trinucleotide repeat containing adaptor 6C)
- TSNAX (translin associated factor X)
- TXLNG (taxilin gamma)
- UFL1 (UFM1 specific ligase 1)
- UNC5B (unc-5 netrin receptor B)
- USP47 (ubiquitin specific peptidase 47)
- USP49 (ubiquitin specific peptidase 49)
- USP9X (ubiquitin specific peptidase 9 X-linked)
- VASH2 (vasohibin 2)
- VPS13B (vacuolar protein sorting 13 homolog B)
- VPS37A (VPS37A subunit of ESCRT-I)
- YOD1 (YOD1 deubiquitinase)
- YY1 (YY1 transcription factor)
- ZBTB6 (zinc finger and BTB domain containing 6)
- ZNF462 (zinc finger protein 462)
- ZNF639 (zinc finger protein 639)
